microRNA: gga-miR-1573
Species: Gallus gallus
Database: miRDB v6.0
Method: targets predicted by MirTarget, scored from 50 to 100; a score above 80 is most likely real

Predicted targets, score 80 to 90 (84):
- PHF21A (PHD finger protein 21A)
- DCX (doublecortin)
- MYD88 (MYD88 innate immune signal transduction adaptor)
- GREM2 (gremlin 2, DAN family BMP antagonist)
- AAMDC (adipogenesis associated, Mth938 domain containing)
- TPH1 (tryptophan hydroxylase 1)
- ZFC3H1 (zinc finger C3H1-type containing)
- DPH6 (diphthamine biosynthesis 6)
- ANAPC13 (anaphase promoting complex subunit 13)
- SLC28A3 (solute carrier family 28 member 3)
- RAP2A (RAP2A, member of RAS oncogene family)
- WDFY3 (WD repeat and FYVE domain containing 3)
- GABRB3 (gamma-aminobutyric acid type A receptor beta3 subunit)
- IDUA (iduronidase, alpha-L-)
- IDI1 (isopentenyl-diphosphate delta isomerase 1)
- TGFBR3 (transforming growth factor beta receptor 3)
- ITGA6 (integrin subunit alpha 6)
- MARCHF8 (membrane associated ring-CH-type finger 8)
- TP53INP2 (tumor protein p53 inducible nuclear protein 2)
- LONRF3 (LON peptidase N-terminal domain and ring finger 3)
- OCA2 (OCA2 melanosomal transmembrane protein)
- TRIM105 (tripartite motif containing 105)
- CREB1 (cAMP responsive element binding protein 1)
- AREG (amphiregulin)
- SET (SET nuclear proto-oncogene)
- LMOD3 (leiomodin 3)
- TTYH3 (tweety family member 3)
- TLCD5D (TLC domain containing 5D)
- CFAP90 (cilia and flagella associated protein 90)
- TRAPPC2 (trafficking protein particle complex 2)
- ARHGAP20 (Rho GTPase activating protein 20)
- ABL2 (ABL proto-oncogene 2, non-receptor tyrosine kinase)
- TRHDE (thyrotropin releasing hormone degrading enzyme)
- EOLA1 (endothelium and lymphocyte associated ASCH 1)
- ARMC2 (armadillo repeat containing 2)
- NCAM1 (neural cell adhesion molecule 1)
- OPRM1 (opioid receptor mu 1)
- HSPA12A (heat shock protein family A (Hsp70) member 12A)
- BCL7A (BAF chromatin remodeling complex subunit BCL7A)
- OGFOD2 (2-oxoglutarate and iron dependent oxygenase domain containing 2)
- TSHZ1 (teashirt zinc finger homeobox 1)
- MDH1B (malate dehydrogenase 1B)
- LOC418170 (aldo-keto reductase family 1 member B10-like)
- NSFL1C (NSFL1 cofactor)
- PPM1K (protein phosphatase, Mg2+/Mn2+ dependent 1K)
- LARP6L (La ribonucleoprotein domain family member 6)
- HOMER3 (homer scaffolding protein 3)
- ATP13A3 (ATPase 13A3)
- SLITRK4 (SLIT and NTRK like family member 4)
- NEDD4 (NEDD4 E3 ubiquitin protein ligase)
- DKK3 (dickkopf WNT signaling pathway inhibitor 3)
- LOC770548 (uncharacterized LOC770548)
- CNOT2 (CCR4-NOT transcription complex subunit 2)
- RAB31 (RAB31, member RAS oncogene family)
- ACER3 (alkaline ceramidase 3)
- SLIT2 (slit guidance ligand 2)
- PDGFC (platelet derived growth factor C)
- ENTPD3 (ectonucleoside triphosphate diphosphohydrolase 3)
- GOT2 (glutamic-oxaloacetic transaminase 2)
- ZFYVE28A (zinc finger FYVE-type containing 28A)
- BGLAPL (bone gamma-carboxyglutamate protein like)
- CRAT (carnitine O-acetyltransferase)
- OGDHL (oxoglutarate dehydrogenase like)
- C6orf62 (C6orf62 homolog)
- TBC1D1 (TBC1 domain family member 1)
- MTUS1 (microtubule associated tumor suppressor 1)
- SYNDIG1 (synapse differentiation inducing 1)
- NSG1 (neuronal vesicle trafficking associated 1)
- TMEM237 (transmembrane protein 237)
- HIVEP3 (HIVEP zinc finger 3)
- SRBD1 (S1 RNA binding domain 1)
- FKBP9 (FK506 binding protein 9)
- PRKAA2 (protein kinase AMP-activated catalytic subunit alpha 2)
- CDC37L1 (cell division cycle 37 like 1)
- SNTG1 (syntrophin gamma 1)
- HEPHL1 (hephaestin like 1)
- ALCAM (activated leukocyte cell adhesion molecule)
- GNAT2 (G protein subunit alpha transducin 2)
- ATF6B (activating transcription factor 6 beta)
- SERPINB5 (serpin family B member 5)
- TAC1 (tachykinin precursor 1)
- NDFIP1 (Nedd4 family interacting protein 1)
- KCTD2 (potassium channel tetramerization domain containing 2)
- ARL9 (ADP ribosylation factor like GTPase 9)

Predicted targets, score 90 to 100 (22):
CD86, CHADL, DTD1, ELAVL4, GUCY1A2, HDAC2, KDM2B, KLF4, LAMTOR5, LDB3, LOC418303, LOC768760, LOXL2, MTMR7, PACSIN2, PDK4, PIGW, POU2F1, RIMKLB, SMG1, TM2D2, TMEM221

Transcript models since retired from RefSeq, score 80 or more (54):
XM_015287999, XM_015282445, XM_015283874, XM_004945170, XM_015288399, XM_015284051, XM_015287985, XM_015286809, XM_015296151, XM_015272945, XM_015278175, XM_015297573, XM_015280885, XM_015287983, XM_015289373, XM_015283541, XM_015278173, XM_015278179, XM_015287990, XM_015278176, XM_015281775, XM_004945169, XM_015287987, XM_015289642, XM_004941945,
XM_015283877, XM_015283349, XM_015275593, XM_015290091, XM_015284053, XM_015278177, XM_015283954, XM_015289372, XM_015298898, XM_015286808, XM_015278174, XM_015294379, XM_015287991, XM_015287988, XM_015293509, XM_015292784, XM_015287984, XM_015283878, XM_015280321, XM_015278178, XM_015286017, XM_004935632, XM_015287981, XM_015283879, XM_015285143,
XM_015287982, XM_004939433, XM_015289941, XM_015291879
